Organism: Homo sapiens
Source: miEAA, NPInter mature

microRNAs (3):
hsa-miR-1306-3p hsa-miR-16-1-3p hsa-miR-342-3p

microRNA set: YIPF2
